GO term: peptidylglycine monooxygenase activity
Species: Macaca mulatta
Database: Gene Ontology annotations
Description: Catalysis of the reaction: peptidyl-glycine + ascorbate + O2 = peptidyl(2-hydroxyglycine) + dehydroascorbate + H2O.
Identifier: GO:0004504
Synonyms: peptidylglycine 2-hydroxylase activity
Parent terms: is a oxidoreductase activity, acting on paired donors, with incorporation or reduction of molecular oxygen, reduced ascorbate as one donor, and incorporation of one atom of oxygen
Aspect: molecular function
Evidence codes: IBA biological aspect of ancestor; IEA electronic annotation

Genes annotated directly (1):
- PAM (peptidylglycine alpha-amidating monooxygenase): enables, IEA; IBA
